cilium movement
Bos taurus, Gene Ontology annotations

The directed, self-propelled movement of a cilium.

Identifier: GO:0003341
Synonyms: microtubule-based flagellum movement
Parent terms: is a microtubule-based movement
Child terms with annotated genes: epithelial cilium movement involved in extracellular fluid movement (9); cilium movement involved in cell motility (126)
Aspect: biological process
Evidence codes: IBA biological aspect of ancestor; IDA direct assay; IEA electronic annotation; ISS sequence or structural similarity

Genes annotated directly (12):
- CFAP206 (cilia and flagella associated protein 206): involved in, ISS
- CFAP53 (cilia and flagella associated protein 53): involved in, ISS
- CLXN (calaxin): involved in, IDA PMID:34715025
- DNAI1 (dynein axonemal intermediate chain 1): involved in, IBA; IEA
- ODAD1 (outer dynein arm docking complex subunit 1): involved in, IDA PMID:34715025; IBA
- ODAD2 (outer dynein arm docking complex subunit 2): involved in, IDA PMID:34715025; IEA
- ODAD3 (outer dynein arm docking complex subunit 3): involved in, IDA PMID:34715025; IEA; ISS; IBA
- ODAD4 (outer dynein arm docking complex subunit 4): involved in, IDA PMID:34715025; IEA
- PIERCE1 (piercer of microtubule wall 1): involved in, ISS; IEA
- PIERCE2 (piercer of microtubule wall 2): involved in, ISS; IEA
- RSPH4A (radial spoke head component 4A): involved in, IBA; IEA
- SPEF1 (sperm flagellar 1): involved in, ISS

Genes annotated directly: involved in, IBA (6):
DNAI2, RSPH6A, NME5, CFAP70, CYB5D1, CCDC63

Genes annotated directly: involved in, IEA (11):
DNAAF5, CCDC39, CFAP221, DNAAF11, TTC29, DNAAF6, DNAI4, DNAAF1, DNAAF4, CFAP43, DNAH9

Further genes annotated to more specific terms (122):
ADCY10 AKAP3 AKAP4 AQP4 ARMC12 ARMC2 ASB14 ATP1A4 ATP2B4 CABS1 CATSPER1 CATSPER2 CATSPER3 CATSPER4 CATSPERD CATSPERE CATSPERZ CCDC146 CCDC181 CCDC40 CEP131 CEP78 CFAP107 CFAP126 CFAP141
CFAP144 CFAP157 CFAP161 CFAP20 CFAP210 CFAP251 CFAP276 CFAP45 CFAP46 CFAP52 CFAP58 CFAP61 CFAP68 CFAP77 CFAP90 CFAP95 CFAP97D1 CIMIP2A CIMIP2C DNAAF19 DNAAF2 DNAH1 DNAH11 DNAH12 DNAH14
DNAH2 DNAH3 DNAH6 DNAH7 DNAJA1 DRC4 DRC7 DRC9 EFCAB6 EFCAB9 EFHB EFHC1 EFHC2 ENKUR GARIN2 GK2 HOATZ IFT81 IQUB KLC3 LRRC23 LRRC46 LZTFL1 MEIG1 MNS1
NME7 PACRG PFN4 PRM3 PRSS55 RIBC1 RIBC2 ROPN1 ROPN1L RSPH9 SAXO4 SEH1L SEPTIN12 SLC22A16 SLC9B2 SORD SPACA9 SPAG17 SPAG8 SPEF2 SPEM1 SPICE1 SPMIP10 SPMIP11 SPMIP8
SPMIP9 TCTE1 TEKT1 TEKT2 TEKT3 TEKT4 TEKT5 TEKTIP1 TEKTL1 TNP1 TPGS1 TSSK4 TSSK6 TTC12 TTC21A TTLL1 TTLL8 TUBA1A TUBB4B VDAC3 YIF1B ZMYND12
